Organism: Homo sapiens
Source: Orphanet rare diseases and associated genes

Associated genes (1):
- VDR (vitamin D receptor): disease-causing germline mutation(s), PMID:9284761

Disease: Hypocalcemic vitamin D-resistant rickets
A rare genetic, disorder of vitamin D metabolism characterized by hypocalcemia, severe rickets and in many cases alopecia.
Identifier: ORPHA:93160
Parent terms: is a Hypocalcemic rickets
